Organism: Homo sapiens
Source: miEAA, GO Annotations indirect mature

microRNAs (16):
- hsa-miR-1265
- hsa-miR-1286
- hsa-miR-143-5p
- hsa-miR-3665
- hsa-miR-376c-3p
- hsa-miR-3944-5p
- hsa-miR-4464
- hsa-miR-4666a-5p
- hsa-miR-4722-5p
- hsa-miR-4748
- hsa-miR-4764-5p
- hsa-miR-5087
- hsa-miR-657
- hsa-miR-6841-5p
- hsa-miR-8068
- hsa-miR-873-5p

microRNA set: benzaldehyde dehydrogenase [NAD(P)+] activity (GO:0019115)
